# choline transmembrane transporter activity

Organism: Sus scrofa
Source: Gene Ontology annotations
Aspect: molecular function
Evidence codes: IBA biological aspect of ancestor; IEA electronic annotation; ISS sequence or structural similarity

Enables the transfer of choline from one side of a membrane to the other. Choline (2-hydroxyethyltrimethylammonium) is an amino alcohol that occurs widely in living organisms as a constituent of certain types of phospholipids and in the neurotransmitter acetylcholine.

Genes annotated directly (5):
- SLC44A2 (solute carrier family 44 member 2): enables, IEA; ISS
- SLC44A1 (solute carrier family 44 member 1): enables, IBA
- SLC22A2 (solute carrier family 22 member 2): enables, IEA; ISS
- SLC44A4 (solute carrier family 44 member 4): enables, ISS
- SLC22A1 (solute carrier family 22 member 1): enables, IEA; ISS

Genes annotated directly: enables, IEA (8):
FLVCR1, FLVCR2, SLC22A3, SLC25A48, SLC35F2, SLC35F5, SLC44A5, SLC5A7

Identifier: GO:0015220
Synonyms: choline permease activity
Parent terms: is a transmembrane transporter activity
